GUGGGAU
Homo sapiens, miEAA, miRBase Seed family mature

microRNAs (2):
hsa-miR-4654, hsa-miR-4769-5p
